parasitic helminthiasis infectious disease
Rattus norvegicus, Alliance of Genome Resources disease annotations

A parasitic infectious disease that occurs when part of the body is infested with parasitic worms such as cestodes, nematodes and trematodes.

Identifier: DOID:883
Synonyms: helminthiases; helminthiasis; helminth infection; helminthosis; nematomorpha infection; nematomorpha infections
Parent terms: is a parasitic infectious disease
Child terms with annotated genes: hymenolepiasis (2); trichostrongyloidiasis (1); clonorchiasis (3); echinococcosis (12); Nematode Infections (6); Trematode Infections (20); Animal Helminthiasis (1); Cestode Infections (12)
Evidence codes: IEP expression pattern

Associated genes (7):
- Tnfrsf1a (TNF receptor superfamily member 1A): marker, IEP PMID:20695884
- Muc4 (mucin 4, cell surface associated): marker, IEP PMID:16689826
- Cyp1a1 (cytochrome P450, family 1, subfamily a, polypeptide 1): marker, IEP PMID:12621079
- Muc5ac (mucin 5AC, oligomeric mucus/gel-forming): marker, IEP PMID:22269441
- Muc17 (mucin 17, cell surface associated): marker, IEP PMID:16689826
- Il4 (interleukin 4): marker, IEP PMID:17570971
- Muc2 (mucin 2, oligomeric mucus/gel-forming): marker, IEP PMID:16689826; IEP PMID:17187651

Further genes annotated to more specific terms (34):
Mir192, RT1-Bb, Il33, Pdcd1, RT1-Ha, Ctsb, Faslg, Krt18, RT1-Db2, Ihh, Stat6, Igf2, Ctla4, Tlr2, Fas, Mir223, Actr3, Cd1d1, Serpinf1, Timd4, Il13, Il5, Cd86, Bud31, RT1-B,
Glud1, RT1-Ba, Foxp1, Slc17a8, Abo2, Tlr4, Abo, RT1-Db1, Abo3
